Cell type: Macrophage, Bone marrow, Acute Myeloid Leukemia
Species: Homo sapiens
Database: CellMarker 2.0
Cell Ontology: CL:0000235
Papers: Immunosuppression and outcomes in adult patients with de novo acute myeloid leukemia with normal karyotypes. Proceedings of the National Academy of Sciences of the United States of America 2021 (PMID 34845035)
Tissue: Bone marrow
Condition: Acute Myeloid Leukemia

Marker genes (1):
- MRC1 (mannose receptor C-type 1): reported as CD206; experiment (PMID 34845035)
